Organism: Mus musculus
Source: Gene Ontology annotations
Aspect: biological process
Evidence codes: IEA electronic annotation; IMP mutant phenotype; ISO sequence orthology

Genes annotated directly (9):
- Bbs2 (Bardet-Biedl syndrome 2): acts upstream of or within, IMP (occurs in aorta) PMID:20852044
- Edn1 (endothelin 1): involved in, ISO; IEA
- Edn2 (endothelin 2): involved in, IEA; ISO
- Ednra (endothelin receptor type A): involved in, IEA; ISO
- Fam3a (FAM3 metabolism regulating signaling molecule A): acts upstream of or within, IMP PMID:32279581; IMP (happens during response to angiotensin) PMID:32279581
- Grip2 (glutamate receptor interacting protein 2): acts upstream of or within, IMP PMID:23117660
- Htr2a (5-hydroxytryptamine (serotonin) receptor 2A): involved in, ISO; IEA
- Mkks (McKusick-Kaufman syndrome): acts upstream of or within, IMP (occurs in aorta) PMID:20852044
- Scnn1b (sodium channel, nonvoltage-gated 1 beta): acts upstream of or within, IMP (part of blood circulation) PMID:19553501

Genes annotated directly: involved in, ISO (4):
- Cacna1g (calcium channel, voltage-dependent, T type, alpha 1G subunit)
- Agt (angiotensinogen)
- Cd38 (CD38 antigen)
- Smpd3 (sphingomyelin phosphodiesterase 3, neutral)

GO term: artery smooth muscle contraction
A process in which force is generated within smooth muscle tissue, resulting in a change in muscle geometry. This process occurs in the artery. Force generation involves a chemo-mechanical energy conversion step that is carried out by the actin/myosin complex activity, which generates force through ATP hydrolysis. The artery is a vessel carrying blood away from the heart.
Identifier: GO:0014824
Parent terms: is a tonic smooth muscle contraction; is a vascular associated smooth muscle contraction
